# innate immune response-activating signaling pathway

Organism: Homo sapiens
Source: Harmonizome dataset GO Biological Process Annotations 2025
Set type: biological process
Association: gene-biological process associations from curated gene annotations
Measurement: association by literature curation

Genes (18):
- LACC1 (laccase domain multifunctional purine nucleosidase 1)
- INAVA (innate immunity activator)
- NOD1 (nucleotide binding oligomerization domain containing 1)
- NAIP (NLR family apoptosis inhibitory protein)
- HCK (HCK proto-oncogene, Src family tyrosine kinase)
- NLRP1 (NLR family pyrin domain containing 1)
- CLEC4E (C-type lectin domain family 4 member E)
- NLRP3 (NLR family pyrin domain containing 3)
- PYCARD (PYD and CARD domain containing)
- AIM2 (absent in melanoma 2)
- STING1 (stimulator of interferon response cGAMP interactor 1)
- CGAS (cyclic GMP-AMP synthase)
- RNF144A (ring finger protein 144A)
- NOD2 (nucleotide binding oligomerization domain containing 2)
- CASP1 (caspase 1)
- MEFV (MEFV innate immunity regulator, pyrin)
- LILRA2 (leukocyte immunoglobulin like receptor A2)
- NLRC4 (NLR family CARD domain containing 4)

Link: http://amigo.geneontology.org/amigo/term/GO:0002758
